Gene list: PC(20:3(8Z,11Z,14Z)/20:4(5Z,8Z,11Z,14Z))
Species: Homo sapiens
Database: Harmonizome dataset HMDB Metabolites of Enzymes
Link: http://www.hmdb.ca/metabolites/HMDB08410
Set type: metabolite
Association: protein-metabolite associations by manual literature curation
Measurement: association by literature curation

Genes (77):
PLA2G2A, PLB1, LPCAT2, ATP11A, ATP9A, ARFGAP1, PLCD3, SCGB1A1, ATP11C, PLA2G10, ATP10D, CHPT1, PITPNM2, PLD4, PLA2G2E, APOA5, PEBP4, SGMS2, PLA2G1B, PLD1, PLA2G4C, PLA2G5, LCAT, PLA2G3, ATP8B3,
LPCAT3, PNPLA6, PLA2G2F, PITPNM1, PTDSS1, PLA2G4B, PLA2G4A, CLC, CHKA, PITPNB, PCYT1A, ABCB4, PLA2G6, PLD2, PITPNM3, PCTP, ATP8B1, LYPLA1, PITPNA, PLSCR5, LPCAT1, PLA2G2D, PLA2G15, ATP11B, PLA2G12A,
PLSCR3, PLA2G2C, PEBP1, LRAT, CEPT1, PEMT, PLA2G4F, BDH1, ATP10B, PLSCR4, PLSCR2, LYPLA2, PCYT1B, PLA2G4E, ATP8B4, SGMS1, ATP8A2, PLD6, PLTP, ATP10A, PLD3, PLSCR1, ATP8B2, ATP8A1, PLA2G12B,
MOGAT2, PLA2G4D
